Organism: Homo sapiens
Source: Rat Genome Database disease ontology annotations
Evidence codes: ISO sequence orthology

Genes annotated directly (3):
- IFNB1 (interferon beta 1): ameliorates, ISO PMID:17466308
- ETV2 (ETS variant transcription factor 2): ameliorates, ISO PMID:29191922
- SERPINE1 (serpin family E member 1): treatment, ISO PMID:26693246

Disease: Aortic Remodeling
The active alterations of aortic wall structure.
Identifier: DOID:9009023
Parent terms: is a Vascular Remodeling
